Organism: Macaca mulatta
Source: Gene Ontology annotations
Aspect: biological process
Evidence codes: IBA biological aspect of ancestor; IEA electronic annotation

Genes annotated directly (3):
- HOOK3 (hook microtubule tethering protein 3): involved in, IEA; IBA
- HOOK2 (hook microtubule tethering protein 2): involved in, IEA; IBA
- SLAIN2 (SLAIN motif family member 2): involved in, IEA; IBA

Genes annotated directly: involved in, IEA (10):
- STMN3 (stathmin 3)
- FSD1 (fibronectin type III and SPRY domain containing 1)
- RHOA (ras homolog family member A)
- CIB1 (calcium and integrin binding 1)
- TUBG1 (tubulin gamma 1)
- SLK (STE20 like kinase)
- PLK3 (polo like kinase 3)
- PCM1 (pericentriolar material 1)
- KATNA1 (katanin catalytic subunit A1)
- TUBG2 (tubulin gamma 2)

Genes annotated directly: involved in, IBA (20):
- TBCB (tubulin folding cofactor B)
- CLIP1 (CAP-Gly domain containing linker protein 1)
- TUBGCP5 (tubulin gamma complex component 5)
- CAMSAP2 (calmodulin regulated spectrin associated protein family member 2)
- CAMSAP3 (calmodulin regulated spectrin associated protein family member 3)
- CRIPT (CXXC repeat containing interactor of PDZ3 domain)
- DYNC1H1 (dynein cytoplasmic 1 heavy chain 1)
- CCDC88B (coiled-coil domain containing 88B)
- CLIP4 (CAP-Gly domain containing linker protein family member 4)
- CLIP3 (CAP-Gly domain containing linker protein 3)
- TUBGCP2 (tubulin gamma complex component 2)
- SLAIN1 (SLAIN motif family member 1)
- TUBGCP6 (tubulin gamma complex component 6)
- CCDC88A (coiled-coil domain containing 88A)
- CCDC88C (coiled-coil domain containing 88C)
- HIGD1A (HIG1 hypoxia inducible domain family member 1A)
- TUBGCP4 (tubulin gamma complex component 4)
- TUBGCP3 (tubulin gamma complex component 3)
- CLIP2 (CAP-Gly domain containing linker protein 2)
- CAMSAP1 (calmodulin regulated spectrin associated protein 1)

Genes annotated directly: involved in, IBA; IEA (4):
- HOOK1 (hook microtubule tethering protein 1)
- CEP126 (centrosomal protein 126)
- KATNBL1 (katanin regulatory subunit B1 like 1)
- WDR73 (WD repeat domain 73)

Further genes annotated to more specific terms (19):
- DLG1 (discs large MAGUK scaffold protein 1)
- TACC3 (transforming acidic coiled-coil containing protein 3)
- TACC1 (transforming acidic coiled-coil containing protein 1)
- RAB11A (RAB11A, member RAS oncogene family)
- PPFIBP1 (PPFIA binding protein 1)
- TPPP (tubulin polymerization promoting protein)
- NUMA1 (nuclear mitotic apparatus protein 1)
- KIF19 (kinesin family member 19)
- LIMK2 (LIM domain kinase 2)
- PPFIA1 (PTPRF interacting protein alpha 1)
- TLN1 (talin 1)
- PLK1 (polo like kinase 1)
- MISP (mitotic spindle positioning)
- KPNB1 (karyopherin subunit beta 1)
- PAFAH1B1 (platelet activating factor acetylhydrolase 1b regulatory subunit 1)
- KIF21A (kinesin family member 21A)
- EZR (ezrin)
- KANK1 (KN motif and ankyrin repeat domains 1)
- TACC2 (transforming acidic coiled-coil containing protein 2)

GO term: cytoplasmic microtubule organization
A process that is carried out at the cellular level which results in the assembly, arrangement of constituent parts, or disassembly of structures formed of microtubules and associated proteins in the cytoplasm of a cell.
Identifier: GO:0031122
Synonyms: cytoplasmic microtubule organisation
Parent terms: is a microtubule cytoskeleton organization; is a supramolecular fiber organization
Child terms with annotated genes: cytoplasmic microtubule depolymerization (1); astral microtubule organization (12); cortical microtubule organization (8)
